Phenotype: abnormal mitral valve annulus morphology
Species: Mus musculus
Database: Mouse Genome Informatics, Mammalian Phenotype annotations of single-gene genotypes
Description: any structural anomaly of the fibrous ring of the mitral valve that attaches the cusps of mitral valve to the heart, and which consists of portions of the fibrous scallops of the anterior and posterior cusps
Identifier: MP:0010613
Synonyms: abnormal bicuspid valve annulus morphology; abnormal bicuspid valve anulus morphology; abnormal left atrioventricular valve annulus morphology; abnormal left atrioventricular valve anulus morphology; abnormal left AV valve annulus morphology; abnormal left AV valve anulus morphology
Parent terms: is a abnormal mitral valve morphology
Child terms with annotated genes: calcified mitral valve annulus (1)

Genes whose perturbation gives this phenotype (2):
- Mrgprd (MAS-related GPR, member D): Mrgprd<tm5Mjz>/Mrgprd<tm5Mjz> PMID:30339496
- Pdlim7 (PDZ and LIM domain 7): Pdlim7<Gt(OST445990)Lex>/Pdlim7<Gt(OST445990)Lex> PMID:24278323

Further genes annotated to more specific terms (1):
Kl
